# glycogen binding

Organism: Macaca mulatta
Source: Gene Ontology annotations
Aspect: molecular function
Evidence codes: IBA biological aspect of ancestor; IEA electronic annotation

Binding to glycogen.

Genes annotated directly (5):
- EPM2A (EPM2A glucan phosphatase, laforin): enables, IEA
- PPP1R3C (protein phosphatase 1 regulatory subunit 3C): enables, IBA; IEA
- PPP1R3F (protein phosphatase 1 regulatory subunit 3F): enables, IBA; IEA
- PPP1R3G (protein phosphatase 1 regulatory subunit 3G): enables, IBA; IEA
- STBD1 (starch binding domain 1): enables, IEA

Genes annotated directly: enables, IBA (4):
- PPP1R3B (protein phosphatase 1 regulatory subunit 3B)
- PPP1R3E (protein phosphatase 1 regulatory subunit 3E)
- PPP1R3D (protein phosphatase 1 regulatory subunit 3D)
- PPP1R3A (protein phosphatase 1 regulatory subunit 3A)

Identifier: GO:2001069
Parent terms: is a polysaccharide binding
